UACC257
Homo sapiens, Harmonizome dataset CCLE Cell Line Gene Expression Profiles

Set type: cell line
Association: gene-cell line associations by differential expression of gene across cell lines
Measurement: gene expression by microarray

High expression (383):
ABCB5, BEST1, RENBP, BBS5, DCT, AMDHD2, TEX41, CD68, PWP1, CEACAM1, SPATS1, UBL3, PPT2, CA14, MCOLN1, ANAPC7, LOC100505498, TSPAN10, DNASE2B, TRIM63, LINC00310, BIRC7, RDH8, TYRP1, IL17D,
GLMP, GPR143, CCL18, UBAP1L, TNFRSF14, LINC00901, PLA1A, MLANA, ST6GALNAC3, TBC1D7, ZNF749, MAP3K11, EDNRB, BCAN, RFPL2, LYSET, QPCT, SLC35B2, SLC18B1, PRDM7, PHACTR1, CDK5R1, SDCBP, FMN1, ST20-AS1,
DVL2, USP51, KRTAP19-3, AGPAT1, RPS6KA5, PLBD2, PTS, C11orf42, RGS12, VEGFB, RGS1, TLNRD1, PEBP1, SPART-AS1, CPA2, TBX20, LAMA1, STK32A, DLL3, MGC16025, TUBB4A, LRRC39, ZNF106, CAPN3, PIP4P2,
WFDC1, AEN, PIGH, GYPC, SS18L1, TYR, PLEKHA4, C21orf91, CYP7B1, PMEL, LINC00518, PTP4A1, TIMM50, MYH7, VPS11, LINC00092, ATP8A2, ITPKB, WDR81, MITF, SLC5A4, SLC26A4, HTR2B, GAPDHS, FAM167B,
GLB1L, OSTM1, ANKS1A, ATP6V0C, ILKAP, ATM, TESK2, ROPN1, AUP1, ASB17, OCA2, KIF17, ATP6V0D2, CTSK, TDRD3, LRRN4CL, TRIM51, RBM19, PHF23, TMEM33, MLIP, ACP5, KCNK13, TTYH2, SLC27A3,
SPART, COX7A2, KCNJ13, OMG, ALG5, GPS2, IFT81, TMEM252, SLC45A2, LOC100506172, TPPP, GPM6B, ABCG5, MAP2K2, LCE2B, VPS18, PSEN2, FEM1B, RAB38, TAS2R50, VXN, CDC16, RPP25, CDK2, PLEKHO2,
GYG2, SLC17A9, P2RX7, COPS8, CYP11B1, HCCAT5, AARS2, LRRTM4, C16orf95, HADHB, PAX3, SLC25A11, OTUD7B, GJB1, TMEM220, ATP6V1C1, PDE3A, WSB2, NIPA2, KIN, FDX1, GMPR, LINC00327, SPRYD7, TMEM126A,
MAP4K3, CCDC8, BTG3, FLACC1, RXRG, SRM, BAIAP2L2, MCF2L, KRT72, TBC1D16, KIF6, MAD2L1BP, RDH12, DAAM2, LOC100507477, LOC283914, RBMY2FP, MAP3K6, SSR1, RAB5C, MMP8, ASB9, RLBP1, TAS2R16, CHAMP1,
SLAMF9, C12orf43, RASGRF1, PEPD, LUZP4, NARS2, TGFBRAP1, ATP6V1D, NOX5, PEX10, TMEM87A, OLIG2, ACSBG1, ALDH9A1, ZFYVE16, LOC100294362, ATP6V0A1, CLCN7, KCNJ10, SIGMAR1, NLRP13, YRDC, ST3GAL6, TRPV2, PKNOX2,
SCML4, DCLK1, OR7A5, LOC340357, LOC100506331, DUSP3, MRPL12, SAMM50, TRPM1, PKLR, PUSL1, TMC6, STX3, LOC285000, SOX10, UQCC2, CLDN14, PATL1, UCN2, AASDHPPT, TRMT6, SHFL, IGSF8, NCK2, FOXD3,
CD63, DPAGT1, SKIC2, SLC66A1, MAPKBP1, CARD16, AP1S2, CSN1S2AP, ERP29, SETD9, GCFC2, DNAI3, CCDC43, PSMD6, LHFPL1, RAB27A, PLP1, PRKD3, LRRC4B, TTLL4, H1-9P, VMA12, BMP15, MICU2, CHCHD6,
PARVB, NRP2, CPN1, VARS1, ATAD3A, TFPT, LOC283588, TTC39A, FAM222B, TMED3, GPR161, MTMR2, CTNS, MRPL46, CPEB2, SLC19A2, POLR3G, CYP27A1, UQCC6, B3GAT3, ZNF593, MCAM, PPEF1, GNG5, IGSF11,
BTN2A2, PI15, EMC7, ETNPPL, PRTG, RPS27L, HECTD3, NPAT, NANOS1, MEA1, ASAH1, MPZ, LINC00612, TRAK2, HCG4, DPH3P1, KLHL41, ANKRD30B, TMEM64, ATP7A, CIROZ, POU3F1, CEP15, NDUFAF8, SC5D,
OPALIN, CCDC137, SHC4, ATP5PF, IDI2-AS1, SMIM13, RHOQ, ZDHHC24, HHAT, IP6K3, PSMG1, CPB2, MRPS18B, SOX6, HMBS, MAD1L1, ASPA, SNX10, HOXD4, STARD5, PRAME, GPNMB, BCAS3, PYGB, HSP90B1,
UFSP1, ANKRD39, GPR137B, LDB3, ULK3, LOC151174, MCUR1, MYO5A, GJA3, COQ5, KCNN2, SMCR8, SLC25A16, LINC00052, FGF4, TFAP2A, OR6W1P, ATP6V1G1, SORT1, CTLA4, OR14J1, TBX18, MDM2, SMPD2, MFSD12,
MIMS2, KCNAB1, PMP2, COG6, CAMK1G, TAAR9, QDPR, GALE

Low expression (148):
AIP, DDX50, BTBD10, KAT6B, VEZT, SPTY2D1, UBA6, FLJ13224, SHD, CHGB, MAP3K4, PAGE5, ZCCHC8, KLHDC8A, IP6K2, EP400, ELP4, WTAP, SLMAP, TUT7, RBM25, CAMK2G, MTRFR, BLTP1, ZFC3H1,
WDR48, ANKLE2, ASMTL, PIWIL1, VAPA, CARS1, SETD2, SIN3A, PCDH11X, RC3H2, SAP30L, SUPV3L1, FGFR3, TSC1, IPMK, PDCL2, CFHR2, PIK3CA, PPP1R12A, PHF10, LINC02880, TMEM41B, SBNO1, NISCH, RPS24,
NIPBL, LNX1, CBX7, CELF1, MOB2, CAMKK2, DENND1A, ZRANB1, PRKCI, ISY1, ELF2, UBAC1, PRAM1, JMJD1C, MICU1, RUFY2, NMRK1, NDUFA12, CHIC2, LINC00619, UBXN7, ULK1, ZBTB44, PSMD5, LOC100506446,
MKI67, GMEB2, TAB2, RABGAP1, ARID4B, PIM1, DCUN1D4, ARHGAP1, ALKAL2, UPF2, MAP3K7, KAT6A, PEX13, SPTLC1, MYO1H, RSRC2, LOC100505555, NR1D2, MRNIP, CCNY, TPR, LTA4H, PXMP2, UBC, SCAI,
TRIM8, MMP11, PRRC2B, NT5C2, SCAF11, ST6GALNAC6, ARF5, PDC, PDCL, ANXA7, RNF34, LAT2, REEP3, RAB40C, CLCA3P, CDNF, DCAF6, B3GNT8, ZNF292, F13B, AGER, CDR2L, NALF1, HS3ST4, YTHDC1,
PSMD9, GAPVD1, BLTP3B, SETX, PPP2R2D, SETD1B, PARP12, MFSD8, ACTR6, LOC200772, TSTD2, HECA, ADK, RBM17, LSM6, OGA, TAFA2, HMGB3, DNAJC24, CEP44, KAT8, RASGRP1, KCTD6
